Organism: Homo sapiens
Source: miEAA, miRTarBase mature

microRNAs (26):
- hsa-miR-4263
- hsa-miR-548ay-5p
- hsa-miR-548w
- hsa-miR-548j-5p
- hsa-miR-548am-5p
- hsa-miR-559
- hsa-miR-548bb-5p
- hsa-miR-548au-5p
- hsa-miR-548c-5p
- hsa-miR-548ad-5p
- hsa-miR-548b-5p
- hsa-miR-548d-5p
- hsa-miR-548ar-5p
- hsa-miR-548ak
- hsa-miR-4668-5p
- hsa-miR-548y
- hsa-miR-548as-5p
- hsa-miR-548o-5p
- hsa-miR-548ab
- hsa-miR-548ap-5p
- hsa-miR-548n
- hsa-miR-548ae-5p
- hsa-miR-548a-5p
- hsa-miR-548h-5p
- hsa-miR-548aq-5p
- hsa-miR-548i

microRNA set: PEX7
